# negative regulation of actin filament bundle assembly

Organism: Rattus norvegicus
Source: Gene Ontology annotations
Aspect: biological process
Evidence codes: IDA direct assay; IEA electronic annotation; IMP mutant phenotype; ISO sequence orthology; ISS sequence or structural similarity

Any process that stops, prevents, or reduces the frequency, rate or extent of the assembly of actin filament bundles.

Genes annotated directly (8):
- Cfl1 (cofilin 1): involved in, IMP PMID:24093776
- Dbn1 (drebrin 1): involved in, IDA PMID:8769857
- Map3k1 (mitogen-activated protein kinase kinase kinase 1): involved in, IDA PMID:9155015
- Pfn1 (profilin 1): involved in, ISO
- Prkn (parkin RBR E3 ubiquitin protein ligase): involved in, IEA; ISO
- Rab40b (Rab40b, member RAS oncogene family): involved in, IEA; ISO
- Shank1 (SH3 and multiple ankyrin repeat domains 1): acts upstream of or within, ISO | involved in, ISS
- Shank3 (SH3 and multiple ankyrin repeat domains 3): acts upstream of or within, ISO | involved in, ISS

Further genes annotated to more specific terms (32):
- Arap1 (ArfGAP with RhoGAP domain, ankyrin repeat and PH domain 1)
- Arhgap28 (Rho GTPase activating protein 28)
- Arhgap6 (Rho GTPase activating protein 6)
- Arhgef18 (Rho/Rac guanine nucleotide exchange factor 18)
- Cgnl1 (cingulin-like 1)
- Clasp1 (cytoplasmic linker associated protein 1)
- Clasp2 (cytoplasmic linker associated protein 2)
- Coro2b (coronin 2B)
- Dlc1 (DLC1 Rho GTPase activating protein)
- F11r (F11 receptor)
- Frmd7 (FERM domain containing 7)
- Inpp5k (inositol polyphosphate-5-phosphatase K)
- Mir138-1 (microRNA 138-1)
- Mir138-2 (microRNA 138-2)
- Mir20a (microRNA 20a)
- Mir21 (microRNA 21)
- Myoc (myocilin)
- Oaz3 (ornithine decarboxylase antizyme 3)
- Pak2 (p21 (RAC1) activated kinase 2)
- Phldb2 (pleckstrin homology-like domain, family B, member 2)
- Pik3r1 (phosphoinositide-3-kinase regulatory subunit 1)
- Ppfia1 (PPFI scaffold protein A1)
- Ppp1r9a (protein phosphatase 1, regulatory subunit 9A)
- Rhpn1 (rhophilin, Rho GTPase binding protein 1)
- Rhpn2 (rhophilin, Rho GTPase binding protein 2)
- S1pr1 (sphingosine-1-phosphate receptor 1)
- Tacstd2 (tumor-associated calcium signal transducer 2)
- Tjp1 (tight junction protein 1)
- Tmeff2 (transmembrane protein with EGF-like and two follistatin-like domains 2)
- Tmsb15b2 (thymosin beta 15B2)
- Was (WASP actin nucleation promoting factor)
- Wasf2 (WASP family member 2)

Identifier: GO:0032232
Synonyms: down regulation of actin filament bundle formation; down-regulation of actin filament bundle formation; downregulation of actin filament bundle formation
Parent terms: is a regulation of actin filament bundle assembly; is a negative regulation of cytoskeleton organization; is a negative regulation of supramolecular fiber organization
Regulates: negatively regulates actin filament bundle assembly
Child terms with annotated genes: negative regulation of stress fiber assembly (33)
